Organism: Homo sapiens
Source: Gene Ontology annotations
Aspect: molecular function
Evidence codes: IBA biological aspect of ancestor; IEA electronic annotation; IPI physical interaction; ISS sequence or structural similarity; NAS non-traceable author statement; TAS traceable author statement

Genes annotated directly (5):
- IL12A (interleukin 12A): enables, NAS PMID:1674604; IEA; IBA
- IL12B (interleukin 12B): contributes to, TAS PMID:9603733 | enables, TAS PMID:1674604; IBA
- IL12RB1: contributes to, IPI with IL12RB2 PMID:12023369
- JAK2 (Janus kinase 2): enables, ISS; IEA
- IL23R: contributes to, IPI with IL12RB1 PMID:12023369; IBA

Complexes and other annotated entities (1):
- Interleukin-12 complex: enables, IPI PMID:11114383

GO term: interleukin-12 receptor binding
Binding to an interleukin-12 receptor.
Identifier: GO:0005143
Parent terms: is a cytokine receptor binding; is a growth factor receptor binding
